underlining
Homo sapiens, Harmonizome dataset GeneRIF Biological Term Annotations

Set type: biological term
Association: gene-biological term associations from literature-supported statements describing functions of genes
Measurement: association by literature curation

Genes (22):
SLC19A2, WNT2, CHI3L1, TLR4, FZD1, PDK2, PPARD, KLK5, WNT3, ABCB1, IL2RA, IL2RB, WNT4, SRC, CDCP1, RARRES2, PDK3, CTNNB1, PDCD2, PRKCH, PDK4, PIK3R1
